nicotine pharmacodynamics pathway
Rattus norvegicus, Rat Genome Database Pathway Ontology annotations

The pathway of nicotine-target interaction and of the biochemical or physiological responses to drug. Nicotine is an agonist of the nicotinic acetylcholine receptors and exerts stimulatory roles. It is also responsible for tobacco dependence.  Prolonged exposure and high levels of nicotine can have toxic effects. Genetic variations can cause differences in the response of the organism to the drug.

Identifier: PW:0001450
Parent terms: is a nicotine drug pathway
Evidence codes: ISO sequence orthology

Genes annotated directly: ISO from SMPDB (36):
- Adra1a (adrenoceptor alpha 1A)
- Aox1 (aldehyde oxidase 1)
- Atp1a1 (ATPase Na+/K+ transporting subunit alpha 1)
- Atp1a2 (ATPase Na+/K+ transporting subunit alpha 2)
- Atp1a3 (ATPase Na+/K+ transporting subunit alpha 3)
- Atp1a4 (ATPase Na+/K+ transporting subunit alpha 4)
- Atp1b1 (ATPase Na+/K+ transporting subunit beta 1)
- Atp1b2 (ATPase Na+/K+ transporting subunit beta 2)
- Atp1b3 (ATPase Na+/K+ transporting subunit beta 3)
- Atp1b4 (ATPase Na+/K+ transporting family member beta 4)
- Cacna1a (calcium voltage-gated channel subunit alpha1 A)
- Cacna2d2 (calcium voltage-gated channel auxiliary subunit alpha2delta 2)
- Cacnb1 (calcium voltage-gated channel auxiliary subunit beta 1)
- Chrna3 (cholinergic receptor nicotinic alpha 3 subunit)
- Chrna4 (cholinergic receptor nicotinic alpha 4 subunit)
- Chrnb2 (cholinergic receptor nicotinic beta 2 subunit)
- Cyp2b3 (cytochrome P450, family 2, subfamily b, polypeptide 3)
- Drd1 (dopamine receptor D1)
- Fmo3 (flavin containing dimethylaniline monoxygenase 3)
- Fxyd2 (FXYD domain-containing ion transport regulator 2)
- Grin1 (glutamate ionotropic receptor NMDA type subunit 1)
- Grin2a (glutamate ionotropic receptor NMDA type subunit 2A)
- Grin3a (glutamate ionotropic receptor NMDA type subunit 3A)
- Htr1a (5-hydroxytryptamine receptor 1A)
- Kcnd2 (potassium voltage-gated channel subfamily D member 2)
- Kcnip2 (potassium voltage-gated channel interacting protein 2)
- Oprm1 (opioid receptor, mu 1)
- Pcsk2 (proprotein convertase subtilisin/kexin type 2)
- Pomc (proopiomelanocortin)
- Scn10a (sodium voltage-gated channel alpha subunit 10)
- Scn1b (sodium voltage-gated channel beta subunit 1)
- Slc6a2 (solute carrier family 6 member 2)
- Slc6a3 (solute carrier family 6 member 3)
- Slc6a4 (solute carrier family 6 member 4)
- Ugt1a5 (UDP glucuronosyltransferase family 1 member A5)
- Ugt1a9 (UDP glucuronosyltransferase family 1 member A9)
